GO term: neutrophil-mediated killing of bacterium
Species: Gallus gallus
Database: Gene Ontology annotations
Description: The directed killing of a bacterium by a neutrophil.
Identifier: GO:0070944
Synonyms: neutrophil mediated killing of bacterium
Parent terms: is a neutrophil-mediated killing of symbiont cell; part of defense response to bacterium
Aspect: biological process
Evidence codes: IEA electronic annotation

Genes annotated directly (1):
- PCYOX1L (prenylcysteine oxidase 1 like): involved in, IEA
